Organism: Homo sapiens
Source: GenCC gene-disease validity submissions

Genes (1):
- SCN5A (sodium voltage-gated channel alpha subunit 5): moderate (semidominant, Ambry Genetics); strong (autosomal dominant, Genomics England PanelApp)

Disease: progressive familial heart block, type 1A
Identifier: MONDO:0007240
